Organism: Homo sapiens
Source: Harmonizome dataset Phosphosite Textmining Biological Term Annotations
Set type: biological term
Association: protein-biological term associations by occurrence of biological term in abstracts of publications describing phosphosite on protein
Measurement: association by text-mining

Genes (191):
ADD1, ADD2, ADRB1, ADRB2, AKT1, APC, APP, AQP2, ARHGDIA, ARHGEF2, ARPC1B, ATP1A1, BAD, BCL2, CACNA1D, CAMK2A, CAMK4, CASK, CDK1, CDK5, CFL1, CLASP2, CORO1A, CORO1B, CPLX2,
CREB1, CREBBP, CRMP1, CRTC1, CTNNB1, CTNND2, CTTN, CYTH2, DAB1, DCC, DCX, DIXDC1, DNM1L, DPYSL2, DPYSL3, DYNLT1, ECT2, EIF4B, EIF4E, EIF4EBP1, ELK1, EZR, FADD, FLNA, FOXG1,
FOXO1, FOXO3, FSCB, FZR1, GABBR2, GABRB3, GABRG2, GAP43, GDI1, GIT1, GNA11, GNAQ, GRIA1, GRIA2, GRIN1, GRIN2A, GRIN2B, GSK3A, GSK3B, H3-3B, H3C1, HCN2, HDAC5, HES1, HES6,
HTT, IQGAP2, IRS1, ITPKA, KALRN, KCNA2, KCNA4, KCNB1, KCNJ1, KIDINS220, L1CAM, LIMK1, LIPE, LMTK1, LRP4, MAOA, MAP1B, MAP2K2, MAPK1, MAPK10, MAPK14, MAPK3, MAPK8, MAPK9, MAPRE3,
MAPT, MARCKS, MEF2A, MEF2C, MIP, MSN, MTOR, MYL12B, MYL9, MYLK, NACC1, NCF1, NDE1, NEDD4L, NEFL, NEUROG1, NEUROG2, NHERF1, NOS1, NR3C1, NTRK1, NTRK2, NUMA1, PAK1, PARD3,
PHACTR3, PIN1, PKD2, PLCG1, PLCL1, PLIN1, PPP1R12A, PPP1R1B, PPP1R2, PPP2CA, PRKAA1, PRKCQ, PRKCZ, PTK2, PTK2B, PTPN5, PXN, RACGAP1, RAF1, RAPH1, RASGRF1, RASGRF2, RB1, RDX, RELA,
RHOQ, RPS6, RPS6KA1, RPS6KB1, RPTOR, S100A9, S1PR1, SGK1, SIK1, SIK2, SLC12A1, SLC12A3, SLC9A3, SLITRK1, SMURF1, SNCA, SNCB, SNTB2, SPP1, SRC, SSH1, STAT1, STAT3, STK11, STMN1,
STMN2, SYN1, SYN2, SYNGAP1, SYT12, TARDBP, TBC1D4, TIAM1, TLE1, TP53, TRIO, TSC2, VASP, WASF1, WNK4, XRCC6

Gene list: cortical
Cortex of kidney. (BRENDA Tissue and Enzyme Source Ontology, BTO_0001166)
